Gene-disease associations from all sources, text mining included, DisGeNET
Organism: Homo sapiens

ALLERGIC RHINITIS, SUSCEPTIBILITY TO: IL13, TH2LCRR
ALOPECIA AREATA 2: IL17A
ALPHA-2-PLASMIN INHIBITOR DEFICIENCY: SERPINF2
ALPHA-FETOPROTEIN, HEREDITARY PERSISTENCE OF: AFP
ALPHA-KETOGLUTARATE DEHYDROGENASE DEFICIENCY: OGDH, DLD, FGFR1, SMARCB1
ALPHA-THALASSEMIA, HMONG TYPE: HBA2
ALPHA-THALASSEMIA-2, NONDELETIONAL: HBA2
ALPHA/BETA T-CELL LYMPHOPENIA WITH GAMMA/DELTA T-CELL EXPANSION, SEVERE CYTOMEGALOVIRUS INFECTION, AND AUTOIMMUNITY: RAG1, RAG2
ALPORT SYNDROME 1, X-LINKED: COL4A5, COQ2
ALPORT SYNDROME 2, AUTOSOMAL RECESSIVE: COL4A3, COL4A4, MPV17, MFF-DT
ALPORT SYNDROME 3, AUTOSOMAL DOMINANT: COL4A3, COL4A4, MFF-DT
ALTERNATING HEMIPLEGIA OF CHILDHOOD 1: ATP1A2, ATP1A3
ALTERNATING HEMIPLEGIA OF CHILDHOOD 2: ATP1A3
ALZHEIMER DISEASE 10: CSF1, AQP4, IL2
ALZHEIMER DISEASE 18: ADAM10, PSEN2
ALZHEIMER DISEASE 19: APOE
ALZHEIMER DISEASE 4: PSEN2, APOE
ALZHEIMER DISEASE 6, LATE-ONSET: MIR122
ALZHEIMER DISEASE 9, SUSCEPTIBILITY TO: ABCA7
ALZHEIMER DISEASE, FAMILIAL, 1: APP, PTS, SOD1, ATF7IP
ALZHEIMER DISEASE, FAMILIAL, 3, WITH SPASTIC PARAPARESIS: PSEN1
ALZHEIMER DISEASE, FAMILIAL, 3, WITH UNUSUAL PLAQUES: PSEN1
ALZHEIMER DISEASE, FAMILIAL, WITH SPASTIC PARAPARESIS AND UNUSUAL PLAQUES: PSEN1
ALZHEIMER DISEASE, SUSCEPTIBILITY TO: A2M, HFE
ALZHEIMER DISEASE, SUSCEPTIBILITY TO, MITOCHONDRIAL: ND1, ND2
AMELOGENESIS IMPERFECTA, HYPOMATURATION TYPE, IIA4: ODAPH
AMELOGENESIS IMPERFECTA, HYPOMATURATION TYPE, IIA5: SLC24A4
AMELOGENESIS IMPERFECTA, HYPOMATURATION TYPE, IIA6: GPR68
AMELOGENESIS IMPERFECTA, TYPE IA: LAMB3
AMELOGENESIS IMPERFECTA, TYPE IF: AMBN
AMELOGENESIS IMPERFECTA, TYPE IH: ITGB6
AMELOGENESIS IMPERFECTA, TYPE IIIB: AMTN
AMELOGENESIS IMPERFECTA, TYPE IJ: ACP4
AMINOPTERIN SYNDROME SINE AMINOPTERIN: HTC2
AMR Syndrome: AHSG, LSS
AMYLOID CARDIOMYOPATHY, TRANSTHYRETIN-RELATED: TTR
AMYLOIDOSIS, CARDIAC AND CUTANEOUS: APOA1, APOA1-AS
AMYLOIDOSIS, LEPTOMENINGEAL, TRANSTHYRETIN-RELATED: TTR
AMYLOIDOSIS, PRIMARY LOCALIZED CUTANEOUS, 1: OSMR, IL31RA, PCAT2
AMYLOIDOSIS, PRIMARY LOCALIZED CUTANEOUS, 2: IL31RA
